Organism: Homo sapiens
Source: PathWhiz, Enrichment Map gene sets

Genes (21):
- GGPS1 (geranylgeranyl diphosphate synthase 1)
- MSMO1 (methylsterol monooxygenase 1)
- MVD (mevalonate diphosphate decarboxylase)
- FDFT1 (farnesyl-diphosphate farnesyltransferase 1)
- HSD17B7 (hydroxysteroid 17-beta dehydrogenase 7)
- IDI1 (isopentenyl-diphosphate delta isomerase 1)
- SC5D (sterol-C5-desaturase)
- HMGCR (3-hydroxy-3-methylglutaryl-CoA reductase)
- EBP (EBP cholestenol delta-isomerase)
- NSDHL (NAD(P) dependent 3-beta-hydroxysteroid dehydrogenase NSDHL)
- TM7SF2 (transmembrane 7 superfamily member 2)
- PMVK (phosphomevalonate kinase)
- DHCR24 (24-dehydrocholesterol reductase)
- LIPA (lipase A, lysosomal acid type)
- ACAT2 (acetyl-CoA acetyltransferase 2)
- FDPS (farnesyl diphosphate synthase)
- CYP51A1 (cytochrome P450 family 51 subfamily A member 1)
- SOAT1 (sterol O-acyltransferase 1)
- SQLE (squalene epoxidase)
- MVK (mevalonate kinase)
- LSS (lanosterol synthase)

Pathway: Alendronate Action Pathway
Identifier: PW000137
